GO term: mitochondrial large ribosomal subunit binding
Species: Rattus norvegicus
Database: Gene Ontology annotations
Description: Binding to a mitochondrial large ribosomal subunit.
Identifier: GO:0140978
Synonyms: mitochondrial ribosomal large subunit binding
Parent terms: is a ribosomal large subunit binding; is a mitochondrial ribosome binding
Aspect: molecular function
Evidence codes: IBA biological aspect of ancestor; IEA electronic annotation; ISO sequence orthology; ISS sequence or structural similarity

Genes annotated directly (2):
- Malsu1 (mitochondrial assembly of ribosomal large subunit 1): enables, IBA; ISO
- Mterf4 (mitochondrial transcription termination factor 4): enables, ISS; IEA; ISO

Genes annotated directly: enables, ISO (4):
Mtg2, Ndufab1, Mief1, Gtpbp6

Genes annotated directly: enables, IEA; ISO (4):
- Gtpbp10 (GTP binding protein 10)
- Mpv17l2 (MPV17 mitochondrial inner membrane protein like 2)
- Mrm2 (mitochondrial rRNA methyltransferase 2)
- Nsun4 (NOP2/Sun RNA methyltransferase 4)
